generalized juvenile polyposis/juvenile polyposis coli
Homo sapiens, GenCC gene-disease validity submissions

Identifier: MONDO:0008276

Genes (2):
- BMPR1A (bone morphogenetic protein receptor type 1A): definitive (autosomal dominant, Ambry Genetics); strong (autosomal dominant, Genomics England PanelApp); supportive (autosomal dominant, Orphanet) PMID:18823382
- SMAD4 (SMAD family member 4): strong (autosomal dominant, Genomics England PanelApp); supportive (autosomal dominant, Orphanet) PMID:18823382
